Organism: Rattus norvegicus
Source: miEAA, GO Annotations indirect mature

microRNAs (3):
rno-miR-34a-3p, rno-miR-34a-5p, rno-miR-652-3p

microRNA set: inhibition of neuroepithelial cell differentiation (GO:0002085)
